# positive regulation of catalytic activity

Organism: Saccharomyces cerevisiae S288C
Source: Gene Ontology annotations
Aspect: biological process
Evidence codes: IMP mutant phenotype

Any process that activates or increases the activity of an enzyme.

Genes annotated directly (2):
- ARO4 (3-deoxy-7-phosphoheptulonate synthase ARO4): involved in, IMP PMID:12540830
- SRF1 (phospholipase D regulator): involved in, IMP PMID:21347278

Further genes annotated to more specific terms (11):
- ESC2 (Esc2p)
- GCN1 (Gcn1p)
- GYP6 (GTPase-activating protein GYP6)
- MDR1 (GTPase-activating protein MDR1)
- RAS1 (Ras family GTPase RAS1)
- RGD3 (Rgd3p)
- RPP1B (ribosomal protein P1 RPP1B)
- RPS10A (40S ribosomal protein eS10 RPS10A)
- RPS10B (40S ribosomal protein eS10 RPS10B)
- SDH8 (Sdh8p)
- SLI15 (Sli15p)

Identifier: GO:0043085
Synonyms: positive regulation of enzyme activity; up regulation of enzyme activity; up-regulation of enzyme activity; upregulation of enzyme activity
Parent terms: is a positive regulation of molecular function; is a regulation of catalytic activity
Child terms with annotated genes: positive regulation of cyclase activity (1); positive regulation of deoxyribonuclease activity (1); positive regulation of kinase activity (5); positive regulation of hydrolase activity (3); positive regulation of lyase activity (1); positive regulation of oxidoreductase activity (1)
